Organism: Homo sapiens
Source: Gene Ontology annotations
Aspect: molecular function
Evidence codes: EXP inferred from experiment; IDA direct assay; IEA electronic annotation

Genes annotated directly (1):
- HDAC10: enables, EXP PMID:28516954; IEA

Shown not to apply (1):
- HDAC6: enables, IDA PMID:28516954

GO term: acetylspermidine deacetylase activity
Catalysis of the reaction: N(8)-acetylspermidine + H2O = acetate + spermidine.
Identifier: GO:0047611
Parent terms: is a hydrolase activity, acting on carbon-nitrogen (but not peptide) bonds, in linear amides; is a deacetylase activity
